microRNA set: Gcc2
Species: Mus musculus
Database: miEAA, miRTarBase mature

microRNAs (2):
- mmu-miR-190a-5p
- mmu-miR-223-3p
